GOBP_HEART_MORPHOGENESIS
Homo sapiens, MSigDB 2026.2.Hs, GO biological process

heart morphogenesis

Exact source: GO:0003007

Members (191):
SETDB2, MICAL2, DNAAF19, TNNI3, TTN, ACVR1, NDRG4, HTR2B, MYLK2, EFNA1, CITED2, NKX2-5, STIL, PITX2, HEYL, WNT11, TH, SOX18, HAND2, GSK3A, LEFTY1, CCDC40, BMP4, CPE, TWIST1,
MYL2, NPY2R, POU5F1, RBP4, PTK2, DLC1, SLIT3, GATA5, TCAP, DCHS1, TBXT, TGFB2, ISL1, ACVRL1, BMPR1A, SOX17, TBX19, ASB2, FGFR2, RAC1, PARVA, SOX9, SYNPO2L, VANGL2, HAND1,
PRICKLE1, TGFBR3, MIR195, NRP1, APLNR, IHH, SMAD4, NOTCH1, NACA, MYBPC3, HEY2, SOX4, ENG, TGFBR1, ZFPM2, BMP10, SNAI2, DCHS2, NOS3, INSR, NOTCH2, CTNNB1, FOXF1, DVL1, SHOX2,
SHH, ADAMTS19, MED1, GATA6, DNAAF1, NPHP3, HEY1, SFRP2, EPHB4, DLL1, TGFB1, SMAD6, HAS2, TNNC1, TBX3, FGF8, DKK1, TGFBR2, ELN, BBS4, PROX1, MESP1, LEMD2, WNT5A, BMP7,
MIR19B1, MYH6, CHD7, FKBP1A, SNAI1, CDC42, ROBO1, ADGRG6, FOXN4, SMO, NPY5R, TNNT2, SRF, ADPRHL1, ZFPM1, JAG1, FLRT2, ACTC1, MIR1-1, MYH7, S1PR1, SLIT2, MIR19A, CCDC39, MKKS,
NOG, MYL3, NPY1R, TBX2, PLXND1, MEGF8, HES1, RBM20, ADAMTS5, BBS5, PDCD4, NRG1, GATA3, LRP2, EDNRA, EMP2, MIR17, SMAD2, CCM2L, TBX1, NIPBL, TBX20, CLDN5, MIR21, PKP2,
RYR1, BMP5, PKD2, ID2, DSP, SPRY1, BBS7, GATA4, ANKRD1, EDN1, ALPK2, DVL2, RYR2, RBPJ, TPM1, MDM4, MEF2C, FHL2, ILK, FOXH1, SEMA3C, APC, NRP2, FOLR1, MIR20A,
POU4F1, MESP2, BMP2, VEGFA, RNF207, TEK, OLFM1, ZIC3, GJA5, TBX5, PIM1, SOX11, SMAD7, BMPR2, ROBO2, DLL4
